Organism: Bos taurus
Source: Gene Ontology annotations
Aspect: molecular function
Evidence codes: IEA electronic annotation

Genes annotated directly (1):
- PDE3A (phosphodiesterase 3A): enables, IEA

GO term: estrogen binding
Binding to an estrogen.
Identifier: GO:0099130
Parent terms: is a hormone binding
